regulation of nuclear cell cycle DNA replication
Sus scrofa, Gene Ontology annotations

Any process that modulates the frequency, rate or extent of The DNA-dependent DNA replication that occurs in the nucleus of eukaryotic organisms as part of the cell cycle.

Identifier: GO:0033262
Synonyms: regulation of DNA replication involved in S phase; regulation of DNA replication involved in S-phase
Parent terms: is a regulation of cell cycle process; is a regulation of DNA-templated DNA replication
Regulates: regulates nuclear DNA replication
Child terms with annotated genes: positive regulation of nuclear cell cycle DNA replication (6); negative regulation of nuclear cell cycle DNA replication (1); regulation of mitotic cell cycle DNA replication (1)
Aspect: biological process
Evidence codes: IEA electronic annotation

Genes annotated directly (3):
- AICDA (activation induced cytidine deaminase): involved in, IEA
- DACH1 (dachshund family transcription factor 1): involved in, IEA
- NUGGC (nuclear GTPase, germinal center associated): involved in, IEA

Further genes annotated to more specific terms (7):
- A0A287B846
- ATRX (ATRX chromatin remodeler)
- CDC7 (cell division cycle 7)
- DBF4 (DBF4-CDC7 kinase regulatory subunit)
- DBF4B (DBF4 zinc finger B)
- GMNN (geminin DNA replication inhibitor)
- INO80 (INO80 complex ATPase subunit)
